# congenital disorder of glycosylation Ir

Organism: Xenopus laevis
Source: Alliance of Genome Resources disease annotations
Evidence codes: IEA electronic annotation

A congenital disorder of glycosylation I that is characterized by failure to thrive, developmental delay, hypotonia, strabismus and hepatic dysfunction and has material basis in compound heterozygous mutation in the DDOST gene on chromosome 1p36.

Associated genes (2):
- ddost.S (dolichyl-diphosphooligosaccharide--protein glycosyltransferase subunit (non-catalytic) S homeolog): implicated via orthology, IEA based on DDOST (Hsa)
- ddost.L (dolichyl-diphosphooligosaccharide--protein glycosyltransferase subunit (non-catalytic) L homeolog): implicated via orthology, IEA based on DDOST (Hsa)

Identifier: DOID:0080569
Synonyms: CDG1R; congenital disorder of glycosylation 1R; congenital disorder of glycosylation type 1R; congenital disorder of glycosylation, type Ir; DDOST-congenital disorder of glycosylation
Parent terms: is a congenital disorder of glycosylation type I; is a autosomal recessive disease
